ERF104 binding targets
Arabidopsis thaliana, Plant Cistrome DAP-seq (O'Malley et al. 2016)

Family: AP2EREBP
Product: ethylene response factor 104
GEO sample: GSM1925087
Assay: DAP-seq on native, methylated leaf genomic DNA
Peaks: 1370
Target rule: peak summit from 1,000 bp upstream to 200 bp downstream of the gene start

Genes with a peak near their start (522):
2-Cys Prx B, AAE14, ABCB29, ABCG12, ABCG31, ACD11, ACR11, AGO2, AGO3, AGP23, AK-LYS1, AKR2, ALG3, ALKBH2, AMT1;4, AOX1A, APPR6, APX2, ARIA, ARP6, ASA1, ASA2, AT1G01453, AT1G01910, AT1G01920,
AT1G02370, AT1G02960, AT1G02965, AT1G03280, AT1G03810, AT1G04445, AT1G04930, AT1G04945, AT1G08390, AT1G10770, AT1G10980, AT1G11540, AT1G11630, AT1G11640, AT1G11930, AT1G12030, AT1G12500, AT1G13380, AT1G13820, AT1G14780, AT1G15810, AT1G15825, AT1G16310, AT1G18270, AT1G18680,
AT1G19680, AT1G20100, AT1G20290, AT1G20300, AT1G20515, AT1G21780, AT1G23390, AT1G24310, AT1G24350, AT1G24580, AT1G26100, AT1G27590, AT1G27880, AT1G32290, AT1G32690, AT1G33250, AT1G34315, AT1G44224, AT1G47497, AT1G48750, AT1G51370, AT1G51570, AT1G51580, AT1G52325, AT1G53780,
AT1G53785, AT1G55880, AT1G55890, AT1G56180, AT1G65070, AT1G65080, AT1G65230, AT1G65950, AT1G66820, AT1G68500, AT1G71370, AT1G71850, AT1G73050, AT1G73320, AT1G74929, AT1G75000, AT1G76270, AT1G76880, AT1G77370, AT1G77480, AT1G77550, AT1G77570, AT1G78040, AT1G78400, AT1G78910,
AT1G79915, AT2G01010, AT2G01020, AT2G01021, AT2G01023, AT2G01480, AT2G02061, AT2G02770, AT2G04090, AT2G11005, AT2G13440, AT2G15580, AT2G16510, AT2G17442, AT2G17670, AT2G18200, AT2G20360, AT2G21690, AT2G21700, AT2G22241, AT2G23390, AT2G23672, AT2G24410, AT2G25760, AT2G25800,
AT2G25964, AT2G28460, AT2G28600, AT2G28790, AT2G30560, AT2G31410, AT2G31920, AT2G32415, AT2G32600, AT2G33006, AT2G33010, AT2G33550, AT2G33847, AT2G34100, AT2G34530, AT2G34970, AT2G35580, AT2G35920, AT2G36130, AT2G38100, AT2G38330, AT2G39630, AT2G40760, AT2G41760, AT2G44300,
AT2G44304, AT2G44310, AT2G45460, AT2G45520, AT2G45530, AT2G46200, AT2G47380, AT2G47960, AT2G48080, AT2G48130, AT3G01620, AT3G01630, AT3G01705, AT3G01720, AT3G02030, AT3G02740, AT3G03150, AT3G03160, AT3G03370, AT3G04500, AT3G04650, AT3G05570, AT3G05937, AT3G06142, AT3G06390,
AT3G07910, AT3G08630, AT3G08640, AT3G09060, AT3G09410, AT3G09430, AT3G09630, AT3G10526, AT3G10680, AT3G12502, AT3G13580, AT3G13740, AT3G13780, AT3G14060, AT3G14120, AT3G15055, AT3G19630, AT3G21215, AT3G22070, AT3G23940, AT3G24040, AT3G24860, AT3G25580, AT3G26130, AT3G26610,
AT3G27420, AT3G28330, AT3G29300, AT3G41761, AT3G41762, AT3G41979, AT3G44950, AT3G45770, AT3G45880, AT3G47830, AT3G48800, AT3G48810, AT3G50140, AT3G50270, AT3G50790, AT3G50895, AT3G52610, AT3G52765, AT3G54510, AT3G54630, AT3G55680, AT3G55690, AT3G57700, AT3G57785, AT3G58110,
AT3G58140, AT3G58470, AT3G58480, AT3G58600, AT3G58610, AT3G58660, AT3G59068, AT3G60410, AT3G62710, AT3G63400, AT4G00040, AT4G00893, AT4G00895, AT4G02370, AT4G02820, AT4G02940, AT4G04790, AT4G07950, AT4G08580, AT4G09630, AT4G11870, AT4G13720, AT4G14100, AT4G16748, AT4G19150,
AT4G20760, AT4G25410, AT4G29310, AT4G30250, AT4G30750, AT4G30760, AT4G31010, AT4G34265, AT4G34310, AT4G34360, AT4G38552, AT4G38560, AT4G39570, AT5G02960, AT5G03460, AT5G03660, AT5G04970, AT5G05330, AT5G05550, AT5G06280, AT5G06810, AT5G08770, AT5G08780, AT5G09560, AT5G09655,
AT5G10340, AT5G13340, AT5G13350, AT5G14580, AT5G14680, AT5G16235, AT5G16860, AT5G17070, AT5G19050, AT5G19300, AT5G19350, AT5G19900, AT5G20580, AT5G21020, AT5G25800, AT5G26330, AT5G27390, AT5G27400, AT5G27410, AT5G27980, AT5G27990, AT5G38820, AT5G40645, AT5G41940, AT5G43245,
AT5G43960, AT5G45700, AT5G47690, AT5G49138, AT5G53440, AT5G55060, AT5G55580, AT5G56670, AT5G58480, AT5G59770, AT5G59970, AT5G60460, AT5G60548, AT5G61412, AT5G62200, AT5G62650, AT5G63087, AT5G63690, AT5G64090, AT5G64320, AT5G64460, AT5G64730, AT5G65180, AT5G65340, AT5G67010,
AT5G67020, AT5G67170, AT5G67411, ATERDJ3A, ATH9, ATRER1C1, B73, BSK9, CAK1AT, CalS7, CAT5, CAT6, CBSX4, CCS, CDC48C, CIPK18, CKX3, CKX7, CLC-E, CLE40, CLH1, COL5, CSLB01, CYCD5;1, CYP71B21,
CYP81F3, CYSB, DEAR2, DI21, E2F3, EC1.5, EDA4, EDA6, EIF2, ELF7, emb1513, EMB2219, EMB2771, ENO1, ENODL17, ENODL7, EPS1, ERF10, EXO84B, FAS2, FHY1, FLU, FOLT1, FRO3, FTRA1,
GAD2, GAF1, GAUT3, GG1, GIK, GLDH, GLT1, GRIK2, GRP19, GSL1, GSTF10, GulLO1, HAG1, HB26, HDR, HIT3, HKL1, HP6, HSFA1E, HVA22K, IAR4, IMD2, IMD3, IMPL1, IMS1,
IQD5, JMJ14, KDTA, KT5, LACS6, LBD11, LCR4, LOH1, LPA3, LpxA, LRX3, LSP1, LST8-1, LSU3, LUL3, LUL4, MAK10, MAPKKK18, MED22B, MEE48, MENG, MGT4, MIF3, MIPS2, MKK5,
MS5, MSRB3, MSRB5, MTO2, MYB11, NAP7, NDL1, NF-YC7, NFD1, NFU2, NIC2, NPX1, NTRA, NTRC, NTT, NUP1, OFP12, ORG1, OSM34, OTP43, PAD2, PAM68, PAP23, PCFS4, PCN,
PDIL5-1, PDS1, PEX13, PHB4, Phox4, PIN1, PIPK11, PME3, PME38, PP2-A1, PPa6, PRA1.E, PRF5, PRMT10, PSAH-1, PSAO, PTP1, PUP14, PYL13, PYL7, PYRB, RABA1g, RAP2.9, RARE1, RGP4,
RPE, RSR4, RSW10, SAP, SCL30A, SD3, SDH2-2, SDN2, SHW1, SIB1, SIGF, SK20, SKOR, sks5, SMT3, SNRK2.1, SPL2, SQE2, SSP4, STT3A, SYN1, SYNC1, TAFII21, TAPX, TBL12,
TBL22, TERT, TH1, Tic20-I, TIM44-1, TMM, TMN7, TOM22-V, TRM10, TRM25, TRXF1, TSPO, U11/U12-31K, UPP, WEE1, XCT, XPO1A, XT1, XTH8, XXT3, XXT4, ZIP3
